SMAD protein signal transduction
Homo sapiens, Gene Ontology annotations

An intracellular signaling cassette that starts with the activation of a SMAD protein, leading to the formation of a complex with co-SMADs, which translocates to the nucleus and regulates transcription of specific target genes.

Identifier: GO:0060395
Parent terms: is a intracellular signaling cassette; part of cell surface receptor protein serine/threonine kinase signaling pathway
Aspect: biological process
Evidence codes: IBA biological aspect of ancestor; IDA direct assay; IEA electronic annotation; IGI genetic interaction; IMP mutant phenotype; ISS sequence or structural similarity; NAS non-traceable author statement

Genes annotated directly (17):
- CITED1 (Cbp/p300 interacting transactivator with ED-rich tail 1): involved in, IDA PMID:9707553
- FOS (Fos proto-oncogene, AP-1 transcription factor subunit): involved in, IDA PMID:9732876
- HIPK2 (homeodomain interacting protein kinase 2): involved in, IDA PMID:12874272
- JUN (Jun proto-oncogene, AP-1 transcription factor subunit): involved in, IDA PMID:9732876
- MAGI2 (membrane associated guanylate kinase, WW and PDZ domain containing 2): involved in, ISS
- RBPMS (RNA binding protein, mRNA processing factor): involved in, IDA PMID:17099224
- RUNX2 (RUNX family transcription factor 2): involved in, IGI with RNAcentral:URS0000446722_9606 (occurs in aortic smooth muscle cell; part of osteoblast differentiation) PMID:25012146
- SMAD1 (SMAD family member 1): involved in, NAS (part of cellular response to BMP stimulus) PMID:14687659; IDA (part of BMP signaling pathway) PMID:19664780; IGI with RNAcentral:URS0000446722_9606 (occurs in aortic smooth muscle cell; part of osteoblast differentiation) PMID:25012146; IDA PMID:9111321; 3 more
- SMAD2 (SMAD family member 2): acts upstream of or within, IDA PMID:16806156 | involved in, IMP (part of nodal signaling pathway) PMID:17239842; IDA PMID:9111321; IDA (part of transforming growth factor beta receptor signaling pathway) PMID:9311995; IDA (part of transforming growth factor beta receptor signaling pathway) PMID:9732876; 2 more
- SMAD3 (SMAD family member 3): acts upstream of, IMP (occurs in cardiac atrium fibroblast; part of response to angiotensin; has input SMAD3) PMID:30729664 | involved in, IDA (part of transforming growth factor beta receptor signaling pathway) PMID:10823886; IDA PMID:9111321; IDA (part of transforming growth factor beta receptor signaling pathway) PMID:9311995; IDA (part of transforming growth factor beta receptor signaling pathway) PMID:9732876; 2 more
- SMAD4 (SMAD family member 4): involved in, IDA (part of transforming growth factor beta receptor signaling pathway) PMID:10823886; IDA (part of transforming growth factor beta receptor signaling pathway; part of BMP signaling pathway) PMID:22821565; IMP (occurs in lens epithelial cell; part of transforming growth factor beta receptor signaling pathway; part of epithelial to mesenchymal transition) PMID:23221074; IMP (occurs in trabecular meshwork cell; part of positive regulation of extracellular matrix assembly) PMID:26747772; 6 more
- SMAD5 (SMAD family member 5): involved in, NAS (part of cellular response to BMP stimulus) PMID:14687659; ISS (occurs in liver; part of BMP signaling pathway); IBA; IEA
- SMAD6 (SMAD family member 6): involved in, IBA
- SMAD7 (SMAD family member 7): involved in, IDA (part of transforming growth factor beta receptor signaling pathway) PMID:18593713; IBA; IEA
- SMAD9 (SMAD family member 9): involved in, NAS (part of cellular response to BMP stimulus) PMID:14687659; ISS (occurs in liver; part of BMP signaling pathway); IBA
- WWTR1 (WW domain containing transcription regulator 1): involved in, IDA PMID:18568018
- ZMIZ1 (zinc finger MIZ-type containing 1): involved in, IDA PMID:16777850

Genes annotated directly: involved in, IEA (4):
BECN1 BMPER INHBA MAP1LC3A

Shown not to apply (2):
- PIAS2 (protein inhibitor of activated STAT 2): involved in, IDA PMID:16777850
- ZMIZ2 (zinc finger MIZ-type containing 2): involved in, IDA PMID:16777850
